# ZNF586 (zinc finger protein 586)

Organism: Homo sapiens
Source: ChEA3 tissue library, liver
Content: genes co-expressed with the factor in samples of this tissue

Co-expressed genes (300):
ZNF674 ZNF543 WDR93 ARHGAP11B VTI1A ZNF264 SMG1P4 TMEM106A ZNF736 ZNF551 ZNF766 MCPH1 RP11-153M7.3 SMAD2 LCOR GRAMD4P3 VPS13B ODF2L ARID2 ZNF708 ABRAXAS1 ZSCAN5A ARK2N LRRC57 FBXW7
ZNF587B ZNF891 HNRNPA1P68 RP11-849H4.2 HTN1 HELB REV3L PCDHA4 ZNF460 RBM15 INO80D ZNF417 GLIPR1L2 AFG2A ZNF829 TAF1 ZNF814 SRGAP3 KPNA5 LRBA CNOT4 XRCC2 FSIP2 MBD5 ZNF776
RRN3P3 ANKRD36 DDX50P1 CCDC144BP LRRC8B RP11-58E21.1 ZC3H6 KNOP1P2 SPECC1L-ADORA2A ATAD2B ZNF519 RP11-1023L17.1 RP11-10O17.1 CDKAL1 SMG1P5 ZNF675 RP11-252A24.2 PHC3 RC3H1 CYB5R4 ORC4 GSG1 ASB3 TMEM182 C22orf39
ZNF808 LRRC37B WDPCP TET2 KLHL33 TNRC6B NEK1 KMT2C MCM9 CRACR2A ZNF490 FAM151B ERCC6L2 WTIP OPRD1 EFCAB3 HAUS2 ZNF43 TOGARAM2 MIPOL1 ATP9B RP11-726G1.1 HTN3 ZNF141 PCF11
CREB1 DR1 TMEM212 ZNF154 RPAP2 DUSP19 SLC38A6 CCDC200 LRIG2 ASTN2 CYSLTR1 ZNF844 MED13L NEDD4 RP1 FAM241A C4orf36 TRDMT1 CCDC18 KRT18P31 ZNF26 MBOAT2 DNTTIP2 GPATCH2L POMK
PRDM7 ZC3H11D ZEB2 ZNF850 ZNF805 TTBK2 RP11-507M3.1 TTC5 ZNF346 AGO2 ZNF17 SFT2D2 WRN ERVFRD-1 CDC42EP3P1 RP11-437B10.1 APOL4 CCDC180 CFAP107 RAB30 RBM28 PARP15 CTD-2554C21.2 ZNF383 HNRNPA1P54
STAM ZNF431 Z97634.3 BCRP2 CDC14A RP5-1063M23.3 AP4S1 TBC1D8B FTO TATDN1P1 BIRC6 KAT6A SETMAR ANKRD20A11P CCSAP RGS13 C2orf81 ZNF254 PUS7L ZNF487 NOPCHAP1 DPY19L2P2 CEP135 USP49 ZNF440
RP11-169L17.3 RP11-455G16.1 ZNF445 SHPRH CENPP SMG1P2 AL023806.1 RP11-75A9.3 ATCAY KAT6B KIAA2012 ZNF37BP DLEU1 ZC3HAV1 AC012513.4 PRDM5 SKINT1L ZNF670-ZNF695 INTU USP37 SHISA9 LDHAL6CP ARID1B TTC6 RP11-497H16.5
CCSER1 ADAMTS7P4 ZNF121 ZNF530 ZNF718 ZNF564 SENP5 CFAP54 USP33 TMEM67 PIK3C3 ZNF772 ZNF774 FRK ZNF573 AC002429.5 SNX16 ZNF571 SAG RP11-551L14.4 NEGR1 OLA1P3 DENND4A ZNF418 RP11-308D16.2
ZNF587 NHSL2 SLC71A3P CTD-3105H18.18 XKR5 QTMAN ST8SIA1 ZSCAN30 ZNF235 PSMD10P1 SPC25 NANOG MMS22L CROCCP3 TPTEP1 SPDYE15 ZNF91 CTD-2026D20.3 ZNF793 CYB5R5 BRWD1 RP1-283E3.4 SWT1 ZNF267 CLASP2
BCAS4 STK4 MAK DET1 LINC00680 KANSL1 SLC14A2 TTC21B FRYL ZNF701 F2RL3 CEP192 KRT18P57 ZNF549 GIGYF2 HMGN1P36 GLB1L3 NVL RBM12B ACBD7 PEAK1 ZNF611 ZNF506 CCDC30 NBPF4
ZNF678 GUSBP1 TBC1D32 AGO3 ZNF566 LCLAT1 AC156455.2 UBN2 ZNF845 GAN ZNF785 CCDC90B EAF2 ZNF101 ZNF552 KIF27 LRRC74B STARD9 STXBP4 RP11-452D2.2 EFCAB5 CTDSPL2 DDHD1 SCAND2P FAM228B
